Set: Mouse Motor Cortex-cluster-Layer 5-6 Glutamatergic Neuron, Near-Projecting CT
Species: Mus musculus
Database: Enrichr library Azimuth 2023
Set type: marker genes of a cell type
Resource: https://azimuth.hubmapconsortium.org/

Genes (9):
- Ankrd33b (ankyrin repeat domain 33B)
- Ephb1 (Eph receptor B1)
- GM26883
- GM28928
- Grik1 (glutamate receptor, ionotropic, kainate 1)
- Kctd8 (potassium channel tetramerisation domain containing 8)
- Neto1 (neuropilin (NRP) and tolloid (TLL)-like 1)
- Nxph1 (neurexophilin 1)
- Vwc2l (von Willebrand factor C domain-containing protein 2-like)
